Organism: Schizosaccharomyces pombe
Source: Gene Ontology annotations
Aspect: biological process
Evidence codes: IBA biological aspect of ancestor

Genes annotated directly (1):
- cpc2 (40S ribosomal protein RACK1): involved in, IBA

GO term: negative regulation of translational frameshifting
Any process that stops, prevents or reduces the frequency, rate or extent of translational frameshifting.
Identifier: GO:2001125
Parent terms: is a negative regulation of translational elongation; is a regulation of translational frameshifting
Regulates: negatively regulates translational frameshifting
